# transmembrane transporter activity

Organism: Nakaseomyces glabratus CBS 138
Source: Gene Ontology annotations
Aspect: molecular function
Evidence codes: IEA electronic annotation

Enables the transfer of a substance, usually a specific substance or a group of related substances, from one side of a membrane to the other.

Genes annotated directly: enables, IEA (68):
- PHO84 (phosphate transporter PHO84)
- CAGL0I00286g
- CAGL0G04081g
- TPO1_1
- CAGL0K12716g
- CAGL0M01672g
- CAGL0K04367g
- FLR2 (MFS transporter)
- HXT6/7 (sugar porter family MFS transporter)
- CAGL0D02640g
- FCY2 (cytosine permease)
- FCY21 (cytosine permease)
- CAGL0A00737g
- CAGL0M09647g
- CAGL0I09702g
- CAGL0E04004g
- CAGL0M08426g
- HXT1 (sugar porter family MFS transporter)
- HXT5 (sugar porter family MFS transporter)
- CAGL0I03872g
- TPO3
- CAGL0I09086g
- CAGL0B02079g
- TNR1 (nucleobase cation symporter-1 family protein)
- CAGL0I09108g
- CAGL0J01375g
- VHT1
- CAGL0K07073g
- CAGL0L08052g
- CAGL0K02651g
- MUP1
- CAGL0I07447g
- CAGL0E01507g
- DUR31
- CAGL0I05566g
- TPN1 (Tpn1p)
- HXT4 (sugar porter family MFS transporter)
- SNF3 (glucose sensor)
- CAGL0D02662g
- HXT14 (Hxt14p)
- CAGL0F00209g
- CAGL0H00440g
- THI7 (thiamine transporter THI7)
- CAGL0M03003g
- CAGL0C01771g
- CAGL0H03399g
- TNR2 (nucleobase cation symporter-1 family protein)
- CAGL0B02343g
- DTR1 (Dtr1p)
- CAGL0K04565g
- CAGL0D01056g
- HXT3 (sugar porter family MFS transporter)
- CAGL0C00231g
- TNA1 (Tna1p)
- CAGL0L02519g
- CAGL0B04433g
- HXT4/6/7 (sugar porter family MFS transporter)
- CAGL0J00363g
- CAGL0G04433g
- CAGL0F04499g
- GIT1 (Git1p)
- CAGL0L04378g
- SIT1
- TPO1_2 (MFS transporter)
- CAGL0E02035g
- CAGL0I09724g
- AQR1 (Aqr1p)
- CAGL0G02453g

Further genes annotated to more specific terms (106):
ADP1, AQY1, ATM1, ATP16, ATP6, ATP7, ATP8, ATP9, AUS1, AUT4, CAGL0A01133g, CAGL0A01221g, CAGL0C01287g, CAGL0D04048g, CAGL0D04422g, CAGL0D04774g, CAGL0D05720g, CAGL0E01353g, CAGL0E01617g, CAGL0E01969g, CAGL0E03355g, CAGL0E03982g, CAGL0E05346g, CAGL0E05940g, CAGL0E06006g,
CAGL0E06204g, CAGL0E06468g, CAGL0F05401g, CAGL0F07293g, CAGL0F08987g, CAGL0G03619g, CAGL0G07337g, CAGL0H00847g, CAGL0H02255g, CAGL0H03938g, CAGL0H04191g, CAGL0H05489g, CAGL0H05533g, CAGL0H07023g, CAGL0I01562g, CAGL0I05280g, CAGL0I05720g, CAGL0I07865g, CAGL0I09746g, CAGL0J00407g, CAGL0J00495g, CAGL0J00627g, CAGL0J01870g, CAGL0J04114g, CAGL0J08294g,
CAGL0J09306g, CAGL0K02409g, CAGL0K05577g, CAGL0K06809g, CAGL0K07392g, CAGL0L01419g, CAGL0L03498g, CAGL0L05126g, CAGL0L09207g, CAGL0L10868g, CAGL0L12342g, CAGL0M01078g, CAGL0M04147g, CAGL0M04301g, CAGL0M07249g, CAGL0M08250g, CAGL0M10549g, CAGL0M11308g, CAGL0M13233g, CAN1, CCH1, CDR1, Cgai1, Cgai2, Cgai3,
CNH1, COX1, COX2, COX3, CYN1, cytB, ENA1, FLR1, FPS1, FPS2, FTH1, FTR1, MDL1, MMT2, PDH1, PDR12, PXA1, PXA2, QDR2, ROA1, SMF3, SNQ2, STE6, TPO4, TRK1,
VMA1, VMA13, VRG4, YBT1, YCF1, YOR1

Identifier: GO:0022857
Parent terms: is a transporter activity
Child terms with annotated genes: monoatomic ion transmembrane transporter activity (62); molybdate ion transmembrane transporter activity (1); amino acid transmembrane transporter activity (6); polyamine transmembrane transporter activity (1); efflux transmembrane transporter activity (2); organophosphate ester transmembrane transporter activity (6); nucleobase-containing compound transmembrane transporter activity (5); passive transmembrane transporter activity (14); active transmembrane transporter activity (50); macromolecule transmembrane transporter activity (1); oligopeptide transmembrane transporter activity (2); xenobiotic transmembrane transporter activity (8); carboxylic acid transmembrane transporter activity (7); modified amino acid transmembrane transporter activity (1); lipid transmembrane transporter activity (1); azole transmembrane transporter activity (2); carbohydrate derivative transmembrane transporter activity (4); sulfur compound transmembrane transporter activity (4)
